BCK1
Saccharomyces cerevisiae, YeastEnrichr library PPI Hubs BioGRID 2018

Set type: interaction partners of the named gene

Genes (147):
ADH4, ADK1, AEP1, AIM3, AIM4, APJ1, ARC1, BCK1, BDF2, BEM1, BMS1, BUD27, BUD4, BZZ1, CBP1, CBS1, CCR4, CCW22, CDC13, CDC14, CDC15, CDC28, CDC3, CDC55, CIC1,
CKA2, CRN1, CSM1, CUZ1, DBP7, DFM1, DHH1, DOM34, DRS1, DUS1, EAF7, EBP2, ELO1, ESBP6, EUC1, FAA2, FPR1, FPR3, FYV6, GIN4, GIR2, GLO3, GSR1, GSY1, GUS1,
HAS1, HBT1, HEK2, HHT1, HHT2, HOG1, IPA1, ISW1, JJJ3, KDX1, KKQ8, KOG1, KSP1, LFT1, LIP5, LSP1, MAK5, MAM33, MIY2, MKK1, MKK2, MPC54, MRM1, MSB3, MYO3,
MYO5, NAB2, NAP1, NBP2, NCL1, NOG1, NOP1, NOP12, NOP13, NOP2, NOP4, NOP56, NOP7, OSH2, PAM1, PBP2, PET127, PET309, PIL1, PKC1, PKH3, POL5, POX1, PTC1, PWP1,
RCM1, RGD2, RGS2, RPA12, RPB10, RPF2, RRP1, RRP12, RRP5, RRS1, RTK1, SCS2, SCT1, SEC2, SHQ1, SLA1, SLH1, SLM1, SLT2, SPA2, SPT16, SRO7, SSB1, SSB2, STT4,
TOR2, UBP10, UBP15, URN1, UTP20, UTP22, VAS1, VPS27, XRN1, YAK1, YBR225W, YDR034C-C, YDR170W-A, YIP5, YMC1, YML083C, YMR155W, YNL034W, YNL054W-A, YPL257W-A, YPR137C-A, YSP2
